Vohwinkel syndrome
Danio rerio, Alliance of Genome Resources disease annotations

A syndrome characterized by severe, honeycomb-patterned palmoplantar keratosis, constrictions on the fingers and toes leading to autoamputation and mild to moderate congenital sensorineural hearing loss that has material basis in heterozygous mutation in the GJB2 gene on chromosome 13q12.11.

Identifier: DOID:0111339
Synonyms: congenital deafness with keratopachydermia and constrictions fo fingers and toes; congenital deafness with keratopachydermia and constrictions of fingers and toes; keratoderma hereditarium mutilans; KHM; mutilating keratoderma; mutilating keratoderma of Vohwinkel
Parent terms: is a autosomal dominant disease; is a sensorineural hearing loss; is a syndrome; is a palmoplantar keratosis; is a Congenital Hand Deformities; is a Multiple Abnormalities
Evidence codes: IEA electronic annotation

Associated genes (1):
- gjb8 (gap junction protein beta 8): implicated via orthology, IEA based on GJB2 (Hsa)
